Organism: Saccharomyces cerevisiae S288C
Source: Alliance of Genome Resources disease annotations
Evidence codes: IEA electronic annotation

Associated genes (17):
- DCK1 (guanine nucleotide exchange factor DCK1): implicated via orthology, IEA based on DOCK3 (Hsa)
- HMG1 (hydroxymethylglutaryl-CoA reductase (NADPH) HMG1): implicated via orthology, IEA based on HMGCR (Hsa)
- HMG2 (hydroxymethylglutaryl-CoA reductase (NADPH) HMG2): implicated via orthology, IEA based on HMGCR (Hsa)
- HRR25 (serine/threonine protein kinase HRR25): implicated via orthology, IEA based on Csnk1d (Mmu)
- IRA1 (GTPase-activating protein IRA1): implicated via orthology, IEA based on Nf1 (Dme)
- IRA2 (Ras GTPase activating protein IRA2): implicated via orthology, IEA based on Nf1 (Dme)
- LTP1 (tyrosine protein phosphatase LTP1): implicated via orthology, IEA based on ACP1 (Hsa)
- MET12 (methylenetetrahydrofolate reductase (NAD(P)H) MET12): implicated via orthology, IEA based on MTHFR (Hsa)
- MET13 (methylenetetrahydrofolate reductase (NAD(P)H) MET13): implicated via orthology, IEA based on MTHFR (Hsa)
- PHR1 (deoxyribodipyrimidine photo-lyase PHR1): implicated via orthology, IEA based on Cry1 (Mmu)
- RLM1 (Rlm1p): implicated via orthology, IEA based on Mef2 (Dme)
- SEC9 (Sec9p): implicated via orthology, IEA based on Snap25 (Mmu)
- SMP1 (Smp1p): implicated via orthology, IEA based on Mef2 (Dme)
- SPO20 (Spo20p): implicated via orthology, IEA based on Snap25 (Mmu)
- STE4 (G protein subunit beta): implicated via orthology, IEA based on GNB5 (Hsa)
- TRS120 (TRAPPII-specific subunit TRS120): implicated via orthology, IEA based on brun (Dme)
- VPS4 (AAA family ATPase VPS4): implicated via orthology, IEA based on Vps4 (Dme)

Disease: attention deficit hyperactivity disorder
A specific developmental disorder that is characterized by co-existence of attentional problems and hyperactivity, with each behavior occurring infrequently alone and symptoms starting before seven years of age.
Identifier: DOID:1094
Synonyms: ADHD; attention deficit disorder; attention deficit disorders; attention deficit disorder with hyperactivity; attention deficit hyperactivity disorders; hyperactivity of childhood
Parent terms: is a Attention Deficit and Disruptive Behavior Disorders
